Disease: Renal Ischemia
Species: Homo sapiens
Database: Rat Genome Database disease ontology annotations
Description: A hypoperfusion of the blood through the kidney caused by a pathologic constriction or obstruction of its blood vessels, or an absence of blood circulation.
Identifier: DOID:9005465
Synonyms: kidney ischemia
Parent terms: is a ischemia; is a kidney disease
Evidence codes: ISO sequence orthology

Genes annotated directly (3):
- XDH (xanthine dehydrogenase): ISO PMID:2253787
- LCN2 (lipocalin 2): ISO PMID:27800610
- APAF1 (apoptotic peptidase activating factor 1): treatment, ISO PMID:25330150
